# Prader-Willi syndrome

Organism: Danio rerio
Source: Alliance of Genome Resources disease annotations
Evidence codes: IEA electronic annotation

A chromosomal disease that is characterized by weak muscle tone, feeding difficulties, poor growth, and delayed development. Beginning in childhood, affected individuals develop an insatiable appetite, which leads to chronic overeating and obesity.

Associated genes (7):
- gbp (glycogen synthase kinase binding protein): implicated via orthology, IEA based on Peg12 (Mmu)
- ghrl (ghrelin and obestatin prepropeptide): marker via orthology, IEA based on GHRL (Hsa)
- hcrt (hypocretin neuropeptide precursor): marker via orthology, IEA based on HCRT (Hsa)
- htr2cl1 (5-hydroxytryptamine (serotonin) receptor 2C, G protein-coupled-like 1): implicated via orthology, IEA based on Htr2c (Mmu)
- htr2cl2 (5-hydroxytryptamine (serotonin) receptor 2C, G protein-coupled-like 2): implicated via orthology, IEA based on Htr2c (Mmu)
- ndnl2 (necdin-like 2): implicated via orthology, IEA based on Magel2 (Mmu), NDN (Hsa), Ndn (Mmu)
- snrpb (small nuclear ribonucleoprotein polypeptides B and B1): implicated via orthology, IEA based on Snrpn (Mmu); IEA based on SNRPN (Hsa)

Further genes annotated to more specific terms (1):
cyfip1

Identifier: DOID:11983
Synonyms: Labhart Willi Prader Fanconi syndrome; Labhart Willi Syndrome; Prader Labhart Willi Syndrome; PWS; Royer's Syndrome; Royers Syndrome
Parent terms: is a chromosomal disease; is a intellectual disability; is a syndrome; is a Multiple Abnormalities; is a obesity
Child terms with annotated genes: Schaaf-Yang syndrome (2)
